# dimeric IgA immunoglobulin complex (GO:0071750)

Organism: Mus musculus
Source: miEAA, GO Annotations indirect mature

microRNAs (1):
- mmu-miR-3076-5p
